# trandolapril pharmacokinetics pathway

Organism: Homo sapiens
Source: Rat Genome Database Pathway Ontology annotations
Evidence codes: EXP inferred from experiment

The pathway of processing - absorption, distribution, metabolism or elimination - of trandolapril, an ACE inhibitor. Genetic variations can result in changes in the availability of the drug.

Genes annotated directly (1):
- ACE (angiotensin I converting enzyme): EXP from SMPDB

Identifier: PW:0001726
Parent terms: is a ACE inhibitor pharmacokinetics pathway; is a trandolapril drug pathway
